# methylglyoxal synthase activity

Organism: Mus musculus
Source: Gene Ontology annotations
Aspect: molecular function
Evidence codes: IEA electronic annotation; ISS sequence or structural similarity

Catalysis of the reaction: glycerone phosphate = methylglyoxal + phosphate.

Genes annotated directly (1):
- Tpi1 (triosephosphate isomerase 1): enables, IEA; ISS

Identifier: GO:0008929
Parent terms: is a carbon-oxygen lyase activity, acting on phosphates
